Phenotype: abnormal heart shape
Species: Mus musculus
Database: Mouse Genome Informatics, Mammalian Phenotype annotations of single-gene genotypes
Description: any anomaly in the characteristic surface outline or contour of the heart
Identifier: MP:0000277
Synonyms: heart shape abnormalities
Parent terms: is a abnormal heart morphology
Child terms with annotated genes: globular heart (11); abnormal heart ventricle shape (3)

Genes whose perturbation gives this phenotype (27):
- Arg2 (arginase type II): Arg2<em1(IMPC)Ccpcz>/Arg2<em1(IMPC)Ccpcz>
- Arhgef12 (Rho guanine nucleotide exchange factor 12): Arhgef12<tm1b(KOMP)Wtsi>/Arhgef12<+>
- Asb16 (ankyrin repeat and SOCS box-containing 16): Asb16<em1(IMPC)Ccpcz>/Asb16<em1(IMPC)Ccpcz>
- Bmp10 (bone morphogenetic protein 10): Bmp10<tm1.1(Gdf2)Minh>/Bmp10<tm1.1(Gdf2)Minh> PMID:23812757
- Clcnkb (chloride channel, voltage-sensitive Kb): Clcnkb<em1(IMPC)Mbp>/Clcnkb<em1(IMPC)Mbp>
- Dnttip1 (deoxynucleotidyltransferase, terminal, interacting protein 1): Dnttip1<em1Shmc>/Dnttip1<em1Shmc> PMID:32591534
- Etv6 (ets variant 6): Etv6<em1(IMPC)Rbrc>/Etv6<+>
- Gin1 (gypsy retrotransposon integrase 1): Gin1<em1(IMPC)Mbp>/Gin1<em1(IMPC)Mbp>
- Gja1 (gap junction protein, alpha 1): Gja1<tm4Kwi>/Gja1<tm4Kwi> PMID:15282340
- Hexim1 (hexamethylene bis-acetamide inducible 1): Hexim1<tm1Maqs>/Hexim1<tm1Maqs> PMID:15172687
- Hey2 (hairy/enhancer-of-split related with YRPW motif 2): Hey2<tm1Uts>/Hey2<tm1Uts> PMID:12372254; Hey2<tm1Gess>/Hey2<tm1Gess> PMID:15389319
- Isl1 (ISL1 transcription factor, LIM/homeodomain): Isl1<tm1Tmj>/Isl1<tm1Tmj> PMID:14667410
- Mideas (mitotic deacetylase associated SANT domain protein): Mideas<em1Shmc>/Mideas<em1Shmc> PMID:32591534
- Nkx2-5 (NK2 homeobox 5): Nkx2-5<tm1Wehi>/Nkx2-5<tm1Wehi> PMID:7628699
- Rbm20 (RNA binding motif protein 20): Rbm20<em1(IMPC)Mbp>/Rbm20<em1(IMPC)Mbp>
- Rffl (ring finger and FYVE like domain containing protein): Rffl<em1(IMPC)Ccpcz>/Rffl<em1(IMPC)Ccpcz>
- Sh3pxd2b (SH3 and PX domains 2B): Sh3pxd2b<Gt(GST_1527_E5)Lex>/Sh3pxd2b<Gt(GST_1527_E5)Lex> PMID:20137777
- Slc4a1 (solute carrier family 4 (anion exchanger), member 1): Slc4a1<tm1Llp>/Slc4a1<tm1Llp> PMID:17056673
- Spata46 (spermatogenesis associated 46): Spata46<em1(IMPC)Mbp>/Spata46<em1(IMPC)Mbp>
- Sptan1 (spectrin alpha, non-erythrocytic 1): Sptan1<Gt(RRQ171)Byg>/Sptan1<Gt(RRQ171)Byg> PMID:22159418
- Spz1 (spermatogenic leucine zipper 1): Spz1<em1(IMPC)Mbp>/Spz1<em1(IMPC)Mbp>
- Tcf21 (transcription factor 21): Tcf21<tm2Eno>/Tcf21<tm2Eno> PMID:22573622
- Ube2f (ubiquitin-conjugating enzyme E2F (putative)): Ube2f<em1(IMPC)Mbp>/Ube2f<+>
- Wt1 (WT1 transcription factor): Wt1<tm1Mlh>/Wt1<tm1Mlh> PMID:18040647
- Xirp2 (xin actin-binding repeat containing 2): Xirp2<tm1Jl>/Xirp2<tm1Jl> PMID:20360251
- Zc3h11a (zinc finger CCCH type containing 11A): Zc3h11a<em1(IMPC)Mbp>/Zc3h11a<+>
- Zfp236 (zinc finger protein 236): Zfp236<em1(IMPC)Mbp>/Zfp236<+>

Further genes annotated to more specific terms (13):
Atp2a2, Casz1, Gaa, Hspb7, Mrgprd, Myh10, Nf1, Ntrk3, Rxra, Tbx5, Tmem94, Zfpm2, Zswim8
